Gene set: GOBP_REGULATION_OF_OSTEOBLAST_DIFFERENTIATION
Species: Homo sapiens
Database: MSigDB 2026.2.Hs, GO biological process
Description: regulation of osteoblast differentiation
Exact source: GO:0045667

Members (133):
- ACVR1 (activin A receptor type 1)
- ACVR2A (activin A receptor type 2A)
- ACVR2B (activin A receptor type 2B)
- AREG (amphiregulin)
- ATF4 (activating transcription factor 4)
- ATRAID (all-trans retinoic acid induced differentiation factor)
- BAMBI (BMP and activin membrane bound inhibitor)
- BMP4 (bone morphogenetic protein 4)
- BMP6 (bone morphogenetic protein 6)
- BMP7 (bone morphogenetic protein 7)
- BMPR1A (bone morphogenetic protein receptor type 1A)
- BMPR1B (bone morphogenetic protein receptor type 1B)
- BMPR2 (bone morphogenetic protein receptor type 2)
- CCN1 (cellular communication network factor 1)
- CCN4 (cellular communication network factor 4)
- CDK6 (cyclin dependent kinase 6)
- CHRD (chordin)
- CITED1 (Cbp/p300 interacting transactivator with ED-rich tail 1)
- CNR2 (cannabinoid receptor 2)
- CRIM1 (cysteine rich transmembrane BMP regulator 1)
- CTNNBIP1 (catenin beta interacting protein 1)
- DDR2 (discoidin domain receptor tyrosine kinase 2)
- DDX5 (DEAD-box helicase 5)
- DLK1 (delta like non-canonical Notch ligand 1)
- DNAI3 (dynein axonemal intermediate chain 3)
- ERFE (erythroferrone)
- FBN2 (fibrillin 2)
- FBXO5 (F-box protein 5)
- FERMT2 (FERM domain containing kindlin 2)
- FFAR4 (free fatty acid receptor 4)
- FGF23 (fibroblast growth factor 23)
- FGFR2 (fibroblast growth factor receptor 2)
- FZD1 (frizzled class receptor 1)
- GDF10 (growth differentiation factor 10)
- GDPD2 (glycerophosphodiester phosphodiesterase domain containing 2)
- GLI1 (GLI family zinc finger 1)
- GREM1 (gremlin 1, DAN family BMP antagonist)
- GSK3B (glycogen synthase kinase 3 beta)
- HDAC7 (histone deacetylase 7)
- HEMGN (hemogen)
- HGF (hepatocyte growth factor)
- IFITM1 (interferon induced transmembrane protein 1)
- IGF1 (insulin like growth factor 1)
- IL6 (interleukin 6)
- IL6R (interleukin 6 receptor)
- IL6ST (interleukin 6 cytokine family signal transducer)
- ILK (integrin linked kinase)
- IPO7 (importin 7)
- LIMD1 (LIM domain containing 1)
- LRP3 (LDL receptor related protein 3)
- LRP5 (LDL receptor related protein 5)
- LTF (lactotransferrin)
- MEF2C (myocyte enhancer factor 2C)
- MEN1 (menin 1)
- MIR100 (microRNA 100)
- MIR106A (microRNA 106a)
- MIR125B1 (microRNA 125b-1)
- MIR138-1 (microRNA 138-1)
- MIR140 (microRNA 140)
- MIR17 (microRNA 17)
- MIR18A (microRNA 18a)
- MIR200C (microRNA 200c)
- MIR203A (microRNA 203a)
- MIR205 (microRNA 205)
- MIR208A (microRNA 208a)
- MIR20A (microRNA 20a)
- MIR20B (microRNA 20b)
- MIR21 (microRNA 21)
- MIR210 (microRNA 210)
- MIR214 (microRNA 214)
- MIR24-1 (microRNA 24-1)
- MIR27A (microRNA 27a)
- MIR29B1 (microRNA 29b-1)
- MIR30B (microRNA 30b)
- MIR320A (microRNA 320a)
- MIR3648-1 (microRNA 3648-1)
- MIR548D1 (microRNA 548d-1)
- MIR675 (microRNA 675)
- MIR9-1 (microRNA 9-1)
- MIR93 (microRNA 93)
- MIR98 (microRNA 98)
- NBR1 (NBR1 autophagy cargo receptor)
- NELL1 (neural EGFL like 1)
- NOCT (nocturnin)
- NOG (noggin)
- NOTCH1 (notch receptor 1)
- NPNT (nephronectin)
- NPPC (natriuretic peptide C)
- OXTR (oxytocin receptor)
- PPARG (peroxisome proliferator activated receptor gamma)
- PPP3CA (protein phosphatase 3 catalytic subunit alpha)
- PRKACA (protein kinase cAMP-activated catalytic subunit alpha)
- PRKD1 (protein kinase D1)
- PRMT3 (protein arginine methyltransferase 3)
- PTCH1 (patched 1)
- PTEN (phosphatase and tensin homolog)
- PTK2 (protein tyrosine kinase 2)
- RANBP3L (RAN binding protein 3 like)
- REST (RE1 silencing transcription factor)
- RIOX1 (ribosomal oxygenase 1)
- RORB (RAR related orphan receptor B)
- RUNX2 (RUNX family transcription factor 2)
- SCUBE3 (signal peptide, CUB domain and EGF like domain containing 3)
- SEMA4D (semaphorin 4D)
- SKI (SKI proto-oncogene)
- SMAD5 (SMAD family member 5)
- SMAD6 (SMAD family member 6)
- SMOC1 (SPARC related modular calcium binding 1)
- SMURF1 (SMAD specific E3 ubiquitin protein ligase 1)
- SNAI2 (snail family transcriptional repressor 2)
- SOX11 (SRY-box transcription factor 11)
- SOX9 (SRY-box transcription factor 9)
- SUCO (SUN domain containing ossification factor)
- SUFU (SUFU negative regulator of hedgehog signaling)
- TAOK3 (TAO kinase 3)
- TENT5A (terminal nucleotidyltransferase 5A)
- TMEM119 (transmembrane protein 119)
- TMEM53 (transmembrane protein 53)
- TMEM64 (transmembrane protein 64)
- TNF (tumor necrosis factor)
- TNFAIP6 (TNF alpha induced protein 6)
- TP63 (tumor protein p63)
- TRPM4 (transient receptor potential cation channel subfamily M member 4)
- TWIST1 (twist family bHLH transcription factor 1)
- TWIST2 (twist family bHLH transcription factor 2)
- UCMA (upper zone of growth plate and cartilage matrix associated)
- VEGFC (vascular endothelial growth factor C)
- WNT3 (Wnt family member 3)
- WNT4 (Wnt family member 4)
- WNT7B (Wnt family member 7B)
- WWTR1 (WW domain containing transcription regulator 1)
- YAP1 (Yes1 associated transcriptional regulator)
- ZHX3 (zinc fingers and homeoboxes 3)
